Organism: Homo sapiens
Source: Enrichr library DisGeNET
Set type: genes associated with a disease
Resource: https://www.disgenet.org

Genes (10):
- ADAMTS13 (ADAM metallopeptidase with thrombospondin type 1 motif 13)
- CCND1 (cyclin D1)
- COQ7 (coenzyme Q7, hydroxylase)
- ELP1 (elongator acetyltransferase complex subunit 1)
- FAN1 (FANCD2 and FANCI associated nuclease 1)
- HNF1B (HNF1 homeobox B)
- INVS (inversin)
- MUC1 (mucin 1, cell surface associated)
- PKD2 (polycystin 2, transient receptor potential cation channel)
- WDR19 (WD repeat domain 19)

Gene list: Serum creatinine raised
